tracheolar cell
Drosophila melanogaster, Alliance of Genome Resources curated wild-type expression

Specialized cell of the tracheal system that forms the secondary and terminal branches (tracheoles) of the tracheal tree. Each forms a secondary branch of a primary trachea. This secondary branch itself branches into multiple tracheoles within fine cytoplasmic projections that invade (tracheate) target tissues. Tracheolar cells are the main site of respiratory gaseous exchange within the tracheal system.

Identifier: FBbt:00005048
Synonyms: tracheal end cell; tracheoblast
Parent terms: is a tracheocyte
Child terms with annotated genes: tracheole (8); secondary tracheal branch (4)

Genes expressed here (2):
- btl (breathless): (third instar larval stage, immunohistochemistry) PMID:20940225
- peb (pebbled): (third instar larval stage, immunohistochemistry) PMID:20940225

Further genes annotated to more specific terms (11):
- Osi20 (Osiris 20)
- Oamb (Octopamine receptor in mushroom bodies)
- CG2310 (uncharacterized protein)
- Nach (nach)
- Mipp1 (Multiple inositol polyphosphate phosphatase 1)
- mas (masquerade)
- Cpr51A (Cuticular protein 51A)
- glob1 (globin 1)
- CG4017 (uncharacterized protein)
- ppk11 (pickpocket 11)
- cysu (Curly Su)
